microRNA set: DUS2L
Species: Homo sapiens
Database: miEAA, NPInter mature

microRNAs (1):
hsa-miR-92a-1-5p
